STREPTOZOCIN
Homo sapiens, Harmonizome dataset DGIdb Drug Targets 2026

Link: https://dgidb.org/results?searchType=drug&searchTerms=STREPTOZOCIN
Set type: drug
Association: protein-drug associations by data aggregation and curation
Measurement: association by data aggregation

Genes (46):
- SFTPB (surfactant protein B)
- SLC2A5 (solute carrier family 2 member 5)
- SLC16A3 (solute carrier family 16 member 3)
- GALP (galanin like peptide)
- RAMP3 (receptor activity modifying protein 3)
- S100B (S100 calcium binding protein B)
- SULT1A2 (sulfotransferase family 1A member 2)
- UCP1 (uncoupling protein 1)
- THRSP (thyroid hormone responsive)
- ADCYAP1 (adenylate cyclase activating polypeptide 1)
- LCAT (lecithin-cholesterol acyltransferase)
- ACP5 (acid phosphatase 5, tartrate resistant)
- OGA (O-GlcNAcase)
- PREP (prolyl endopeptidase)
- HP (haptoglobin)
- ATF2 (activating transcription factor 2)
- CTSD (cathepsin D)
- MT1H (metallothionein 1H)
- IGFBP1 (insulin like growth factor binding protein 1)
- SI (sucrase-isomaltase)
- ENO2 (enolase 2)
- KCNA2 (potassium voltage-gated channel subfamily A member 2)
- SST (somatostatin)
- MYO9B (myosin IXB)
- CYP7B1 (cytochrome P450 family 7 subfamily B member 1)
- VWF (von Willebrand factor)
- SLC5A1 (solute carrier family 5 member 1)
- CDKN1B (cyclin dependent kinase inhibitor 1B)
- CD40 (CD40 molecule)
- TH (tyrosine hydroxylase)
- HGF (hepatocyte growth factor)
- PRKAA1 (protein kinase AMP-activated catalytic subunit alpha 1)
- KCNJ11 (potassium inwardly rectifying channel subfamily J member 11)
- SLC2A4 (solute carrier family 2 member 4)
- SSTR1 (somatostatin receptor 1)
- DDIT3 (DNA damage inducible transcript 3)
- MMP2 (matrix metallopeptidase 2)
- PTGER4 (prostaglandin E receptor 4)
- TGFB1 (transforming growth factor beta 1)
- TRPV1 (transient receptor potential cation channel subfamily V member 1)
- CSF2 (colony stimulating factor 2)
- BCL2 (BCL2 apoptosis regulator)
- HRAS (HRas proto-oncogene, GTPase)
- NTRK1 (neurotrophic receptor tyrosine kinase 1)
- PIK3CA (phosphatidylinositol-4,5-bisphosphate 3-kinase catalytic subunit alpha)
- CYP2D6 (cytochrome P450 family 2 subfamily D member 6 (gene/pseudogene))
